# B cell, Lymph

Organism: Homo sapiens
Source: CellMarker 2.0
Tissue: Lymph
Condition: normal

Marker genes (1):
- MS4A1 (membrane spanning 4-domains A1): experiment (PMID 31402260)

Cell Ontology: CL:0000236
Papers: Single-Cell Survey of Human Lymphatics Unveils Marked Endothelial Cell Heterogeneity and Mechanisms of Homing for Neutrophils. Immunity 2019 (PMID 31402260)
